GO term: tRNA pseudouridine synthesis
Species: Escherichia coli K-12
Database: Gene Ontology annotations
Description: The intramolecular conversion of uridine to pseudouridine in a tRNA molecule.
Identifier: GO:0031119
Parent terms: is a pseudouridine synthesis; is a tRNA modification
Aspect: biological process
Evidence codes: IBA biological aspect of ancestor; IEA electronic annotation; IMP mutant phenotype

Genes annotated directly (6):
- rluF (23S rRNA pseudouridine(2604) and tRNA(Tyr) pseudouridine(35) synthase): acts upstream of or within, IMP PMID:27551044
- truC (tRNA pseudouridine(65) synthase): acts upstream of or within, IMP PMID:11720289
- truA (tRNA pseudouridine(38-40) synthase): acts upstream of or within, IMP PMID:192717 | involved in, IBA; IEA
- truD (tRNA pseudouridine(13) synthase): acts upstream of or within, IMP PMID:12756329 | involved in, IEA
- rluA (23S rRNA pseudouridine(746) and tRNA pseudouridine(32) synthase): acts upstream of or within, IMP PMID:10383384
- truB (tRNA pseudouridine(55) synthase): acts upstream of or within, IMP PMID:11142385 | involved in, IEA
